protein methyltransferase activity
Schizosaccharomyces pombe, Gene Ontology annotations

Catalysis of the transfer of a methyl group (CH3-) to a protein.

Identifier: GO:0008276
Synonyms: protein methylase activity
Parent terms: is a methyltransferase activity; is a catalytic activity, acting on a protein
Child terms with annotated genes: diphthine synthase activity (1); protein-arginine N-methyltransferase activity (5); protein-lysine N-methyltransferase activity (18); protein-L-histidine N-tele-methyltransferase activity (1); protein-glutamine N-methyltransferase activity (4); histone methyltransferase activity (11); protein carboxyl O-methyltransferase activity (3); N-terminal protein N-methyltransferase activity (2); diphthine methyl ester synthase activity (1)
Aspect: molecular function
Evidence codes: IBA biological aspect of ancestor; IEA electronic annotation

Genes annotated directly (2):
- mtq1 (S-adenosylmethionine-dependent methyltransferase): enables, IEA
- tae1 (AdoMet-dependent proline dimethyltransferase tae1): enables, IEA

Genes annotated directly: enables, IBA (5):
efm2 efm6 mtq2 nnt1 rib2

Further genes annotated to more specific terms (26):
set11, set10, clr4, set2, rmt3, SPOM_SPBC4.02C, set8, ppm1, fib1, rmt1, rmt2, set9, hpm1, set13, efm4, SPOM_SPAC25A8.03C, set5, set1, skb1, set7, efm3, SPOM_SPBC16C6.01C, mam4, set6, dph5,
pcm2
